Gene list: Top 500 down genes for SARS-CoV-2 infection Day 21 in ferret nasal turbinates from GSE160824
Species: Homo sapiens
Database: Enrichr library COVID-19 Related Gene Sets 2021
Study: GSE160824
Set type: gene sets from coronavirus studies: infection signatures, host interactors and screen hits
Resource: https://maayanlab.cloud/covid19/

Genes (383):
ZSWIM6, RCAN1, ZRANB2, RGS2, PSPC1, NAV3, FBXO38, KDR, KCNA1, RAPGEF6, SESTD1, EGR2, LRRK2, RAPGEF5, ZNF365, FOSB, RIMKLB, SYNPO2, TYW5, FOXP2, SNED1, ZFP36, DOCK10, HOOK3, GLS,
COL14A1, SERPINE1, THSD7A, TFAP2A, RYR3, BLID, TDRD3, GCFC2, ADGRG6, SLC38A6, MYO9A, PHF14, SLC3A1, VMP1, CARF, FAM111B, CCNL1, CNR1, MCTP1, WSB1, CD83, PTPN2, SNRK, VEGFC, NFKBIZ,
KRIT1, PCDH18, CEP85L, HBS1L, MPDZ, ZNF326, SELE, SCML1, RBMS1, NEDD4, PPP1R12A, GPATCH2, ATF3, TBL1XR1, RELL1, TNFRSF19, FLRT3, ZNF800, PHKA1, ZZZ3, AKAP5, GORAB, FLT4, ORC4, N4BP2,
DACT3, BHLHE40, SLC5A2, DCAF4, DLC1, ELMO1, COL24A1, ANKRD50, LRRC40, MAFF, SNRNP48, FAT4, ADAMTS4, NPY1R, BCL2A1, MERTK, FNBP4, ZNF518A, MLLT10, PCSK5, SFPQ, MDM4, CBLB, CCNL2, TCF4,
VCL, SORBS2, RNPC3, IL6, ITGA1, NBEAL1, PXDNL, CREBRF, ZCCHC7, VPS37B, MCAM, FAM13C, REV3L, ADAMTS5, ZNF521, PRP4K, ITIH3, AP1S2, ITIH4, PLCB1, APAF1, ACKR1, ERC2, RIF1, MEF2A,
CPS1, GEM, CHD1, MCTP2, ZNF292, RGS16, ZNF280D, PARP4, GTF2A1L, SULF1, FREM1, YARS2, CHEK1, ANGPTL7, RUNX1T1, DCHS2, FOXF1, KIT, GPR21, MTF2, RBM45, RBM39, NTRK3, DOCK4, PRPF39,
TTC21B, RIN2, DIAPH2, LCP2, SEC24B, PLAUR, C1QTNF7, EGR3, PRPF38B, FRMD6, LRCH1, CAMSAP2, PTPRB, PHLDB2, HTR2B, TGDS, FANCG, B4GALT6, HECTD2, MAP4K4, ATAD2B, BICC1, IL10RA, VPS52, UTRN,
VAV3, FHL5, INPP4B, SLC25A21, SNCAIP, FER, SYCP2, MCM8, LDB2, PDE3A, PAX9, RGS1, JAK2, MTMR11, ZNF280C, CCL8, HDAC8, MTFMT, ETS2, SF3B1, CTNNA3, GEN1, ALX1, USP15, PDS5B,
MAGI2, ATR, AMPD3, FBN2, BRCA2, VPS13B, MAP3K1, SRSF12, IL23A, ARID4A, FGD6, LEF1, DUSP1, PDE7A, CNTLN, PRKD1, LAMA4, CDK8, PTPN20, TNFAIP3, NDUFAF5, CDK17, STAG1, NFKB2, GPRC5A,
KANSL1L, USP25, RBM26, MTFR2, ELK3, TCF12, SLC20A1, PRTG, CREBZF, CEP192, SLC9A9, ESYT2, TAL1, NPR1, ZYX, PAN3, FLT1, HMCN1, ANKRD28, CCNT2, GREB1L, ZDHHC17, SFMBT2, MIOS, THRB,
ARGLU1, OSR2, SREK1, ESAM, ARHGAP28, ZNF644, ARHGAP29, IKZF5, FBLN5, HSF5, CUBN, MGP, MSS51, TMTC2, JMJD1C, COQ3, DDX52, TENM1, PHF20L1, KLF11, EPC1, RIPK2, RIC1, TRMT44, DTL,
ST8SIA2, ADAMTS3, PIK3R5, HFM1, CAMK1G, ELP4, MSANTD2, LRCH3, LAMA2, CCAR1, RASL11A, PDLIM3, ZNF300, CREM, GLMN, DPH6, TTC28, SLC7A2, IER2, HACD1, DDX46, NEXN, SOCS3, SOX5, POU5F2,
TGFBR1, SRSF10, CCDC50, MOBP, RBPMS, EED, SENP5, ADAMTS15, ARID5A, SLC25A36, RHOT1, PAXBP1, MYSM1, PTHLH, METTL25, DUSP10, PPARGC1A, CNKSR2, TDRD6, PLK2, PI15, RAPGEF4, NRP1, BNC2, PLEKHH2,
BACH2, FOS, PRKDC, XRN1, ZSCAN25, CRYBG3, TIAM2, ARHGAP15, NID2, ZBTB20, FCHO2, ADAMTS6, MAP3K8, DGKH, CSRNP1, SCN2A, SBSPON, RAD51B, GGNBP2, RALGAPA1, TMEM161B, ZNF596, REL, ADAMTS20, JUN,
CD44, BTG2, TRAK2, ADRA1A, RGS8, SRSF11, ADAMTS9, PPIP5K2, PIGA, ACOT12, ITGA5, SAMD8, TGFB1I1, WNT9B, PLIN4, CLK4, CCSER2, FAM76B, FNIP1, KERA, SLC2A3, LRP2, NPHP3, ZEB1, SOS2,
SLC2A12, THOC2, RRH, LPP, NKTR, RHOJ, RASA1, TCERG1
